Organism: Candida albicans SC5314
Source: Gene Ontology annotations
Aspect: molecular function
Evidence codes: IBA biological aspect of ancestor

Genes annotated directly (1):
- GDA100: enables, IBA

GO term: guanine deaminase activity
Catalysis of the reaction: guanine + H2O + H+ = xanthine + NH4+.
Identifier: GO:0008892
Parent terms: is a hydrolase activity, acting on carbon-nitrogen (but not peptide) bonds, in cyclic amidines; is a deaminase activity
